microRNA set: negative regulation of myeloid cell apoptotic process
Species: Homo sapiens
Database: miEAA, miRPathDB GO Biological process mature

microRNAs (5):
- hsa-miR-125a-5p
- hsa-miR-146a-5p
- hsa-miR-184
- hsa-miR-448
- hsa-miR-451a
